Relations of Homo sapiens C1QTNF1 in MSigDB transcription factor motif sets, through Pathway Commons

C1QTNF1 has its expression controlled by EBF2; LEF1; NF1; REPIN1; STAT5A; STAT5B; TCF3; ZBTB18.